Organism: Homo sapiens
Source: MSigDB 2026.2.Hs, GO molecular function

Members (8):
- CXCR2 (C-X-C motif chemokine receptor 2)
- A2M (alpha-2-macroglobulin)
- ACKR3 (atypical chemokine receptor 3)
- CXCR1 (C-X-C motif chemokine receptor 1)
- CXCR3 (C-X-C motif chemokine receptor 3)
- CXCR6 (C-X-C motif chemokine receptor 6)
- ACKR5 (atypical chemokine receptor 5)
- HMGB1 (high mobility group box 1)

Gene set: GOMF_C_X_C_CHEMOKINE_BINDING
C-X-C chemokine binding
Exact source: GO:0019958
